Organism: Gallus gallus
Source: miEAA, miRBase Seed family mature

microRNAs (1):
- gga-miR-214b-3p

microRNA set: ACAGCAA
